ZC3H8 (zinc finger CCCH-type containing 8) (part 1 of 2)
Homo sapiens, TFLink, small- and large-scale evidence

Targets (6070):
A3GALT2, AAAS, AADACL2, AAGAB, AARS2, AARSD1, AASDH, AASDHPPT, AASS, ABCA12, ABCA4, ABCA7, ABCB6, ABCB7, ABCB8, ABCB9, ABCC1, ABCC11, ABCC12, ABCC3, ABCC4, ABCC8, ABCD3, ABCD4, ABCF1,
ABHD10, ABHD11, ABHD13, ABHD14A-ACY1, ABHD14B, ABHD16A, ABHD17B, ABHD2, ABI2, ABITRAM, ABLIM1, ABR, ABRACL, ABRAXAS2, ABT1, ABTB2, ACAA1, ACACA, ACAD10, ACAD11, ACAD8, ACAD9, ACADSB, ACADVL, ACAN,
ACBD4, ACBD5, ACBD6, ACD, ACER3, ACIN1, ACKR3, ACLY, ACO2, ACOT11, ACOT13, ACOT7, ACOT8, ACOX1, ACOX2, ACOX3, ACP4, ACP6, ACP7, ACSL1, ACSL5, ACSL6, ACSM1, ACSS2, ACSS3,
ACTA2, ACTB, ACTBL2, ACTG1, ACTL6A, ACTMAP, ACTR10, ACTR1A, ACTR1B, ACTR3, ACTR3B, ACTR6, ACYP2, ADAM15, ADAM19, ADAMTS17, ADAMTSL4, ADAMTSL5, ADAP1, ADAP2, ADAR, ADAT1, ADCK5, ADCYAP1R1, ADD1,
ADGRB2, ADGRE2, ADGRE3, ADGRF1, ADGRF3, ADGRG1, ADH5, ADHFE1, ADISSP, ADK, ADNP, ADNP2, ADO, ADORA2B, ADPGK, ADPRHL1, ADPRM, ADPRS, ADRA1A, ADRB2, ADRM1, AEBP1, AFAP1L1, AFF1, AFG1L,
AFG2A, AFG2B, AFTPH, AGA, AGBL3, AGFG1, AGFG2, AGGF1, AGO2, AGPAT4, AGPAT5, AGTPBP1, AHCY, AHCYL2, AHI1, AHSA1, AIDA, AIF1L, AIMP1, AIRIM, AJUBA, AK2, AK9, AKAP12, AKAP13,
AKAP3, AKAP5, AKAP8L, AKAP9, AKIRIN2, AKNAD1, AKR1A1, AKR1B1, AKR1D1, AKT2, ALDH16A1, ALDH1A2, ALDH1A3, ALDH3A1, ALDH3B1, ALDH3B2, ALDH4A1, ALDH5A1, ALDH6A1, ALDH7A1, ALDOA, ALDOC, ALG1, ALG10, ALG10B,
ALG11, ALG14, ALG2, ALG3, ALG5, ALG8, ALK, ALKBH1, ALKBH2, ALKBH3, ALKBH5, ALKBH6, ALOX12B, ALOX15B, ALOXE3, ALPL, ALS2, ALYREF, AMBRA1, AMD1, AMFR, AMHR2, AMIGO1, AMOTL1, AMPD2,
AMPD3, AMZ2, ANAPC1, ANAPC10, ANAPC16, ANAPC2, ANAPC5, ANAPC7, ANGEL1, ANGPTL8, ANK2, ANKFN1, ANKFY1, ANKHD1, ANKHD1-EIF4EBP3, ANKIB1, ANKK1, ANKMY1, ANKMY2, ANKRA2, ANKRD11, ANKRD13A, ANKRD13B, ANKRD13C, ANKRD17,
ANKRD23, ANKRD28, ANKRD29, ANKRD34A, ANKRD39, ANKRD40, ANKRD42, ANKRD50, ANKRD52, ANKRD54, ANKRD6, ANKRD61, ANKS1A, ANKS6, ANO1, ANO6, ANO7, ANO9, ANP32E, ANPEP, ANTKMT, ANTXR2, ANXA11, ANXA2, ANXA2R,
ANXA4, ANXA9, AOPEP, AOX1, AP1B1, AP1G1, AP1G2, AP1S1, AP2A1, AP2B1, AP2M1, AP2S1, AP3B1, AP3M1, AP3M2, AP3S1, AP3S2, AP4B1, AP4E1, AP4M1, AP5M1, AP5S1, AP5Z1, APBA2, APBA3,
APBB2, APBB3, APC2, APEH, APEX1, APH1A, APH1B, API5, APLF, APMAP, APOA2, APOA4, APOBEC3A, APOBEC3B, APOBEC3H, APOC2, APOE, APOOL, APTX, AQP5, AQP7, AQP8, AQR, ARAF, ARAP1,
ARAP2, ARB2A, AREG, AREL1, ARF1, ARF4, ARFGAP2, ARFGEF2, ARG2, ARGLU1, ARHGAP1, ARHGAP11A, ARHGAP11B, ARHGAP15, ARHGAP19, ARHGAP24, ARHGAP26, ARHGAP27, ARHGAP28, ARHGAP32, ARHGAP40, ARHGAP44, ARHGAP5, ARHGEF1, ARHGEF10,
ARHGEF10L, ARHGEF11, ARHGEF12, ARHGEF16, ARHGEF17, ARHGEF2, ARHGEF26, ARHGEF37, ARID1A, ARID1B, ARID4A, ARID4B, ARIH1, ARK2C, ARK2N, ARL13B, ARL14EP, ARL14EPL, ARL16, ARL2, ARL2-SNX15, ARL4A, ARL5B, ARL6IP1, ARL6IP4,
ARL6IP5, ARL6IP6, ARMC1, ARMC12, ARMC6, ARMC7, ARMCX5, ARMH3, ARMH4, ARPC3, ARPC4, ARPC4-TTLL3, ARPC5L, ARPP19, ARRB2, ARRDC1, ARRDC2, ARRDC4, ARSA, ARSB, ARSJ, ART1, ARTN, ASAH1, ASAH2B,
ASAP1, ASB1, ASB2, ASB7, ASB9, ASCC2, ASF1A, ASF1B, ASGR1, ASIC1, ASIC4, ASPDH, ASPG, ASPM, ASXL1, ATAD2, ATAD3A, ATAD3C, ATAD5, ATAT1, ATE1, ATF3, ATF4, ATF5, ATF6,
ATF6B, ATF7, ATF7-NPFF, ATF7IP, ATG101, ATG13, ATG14, ATG16L2, ATG2B, ATG3, ATG4A, ATG4C, ATG7, ATG9B, ATIC, ATL2, ATL3, ATMIN, ATOH1, ATOH8, ATOSB, ATOX1, ATP11A, ATP11B, ATP11C,
ATP13A1, ATP13A3, ATP13A4, ATP1B3, ATP2A2, ATP2C1, ATP5F1B, ATP5F1D, ATP5F1EP2, ATP5IF1, ATP5MC1, ATP5MC2, ATP5MC3, ATP5MF, ATP5MF-PTCD1, ATP5MG, ATP5MJ, ATP5MK, ATP5PB, ATP5PD, ATP5PF, ATP5PO, ATP6AP1L, ATP6V0A1, ATP6V0D1,
ATP6V1A, ATP6V1E1, ATP6V1F, ATP6V1G1, ATP6V1G2, ATP6V1G2-DDX39B, ATP7B, ATP8A1, ATP8B2, ATP8B3, ATP9B, ATPSCKMT, ATRIP, ATRX, ATXN1L, ATXN2L, ATXN3, ATXN7L1, ATXN7L3, AUP1, AURKA, AURKAIP1, AURKB, AXDND1, AXIN1,
AXIN2, AXL, AZIN2, B2M, B3GALNT2, B3GAT3, B3GNT7, B3GNT8, B4GALNT1, B4GALT1, B4GALT2, B4GALT4, B4GALT6, B4GAT1, B9D2, BAALC, BACE1, BACE2, BACH2, BAG6, BAHCC1, BANF1, BANP, BAP1, BAP18,
BAX, BAZ1A, BAZ2A, BBC3, BBIP1, BBLN, BBS1, BBS10, BBS12, BBS4, BBX, BCAM, BCAN, BCAP29, BCAP31, BCAR3, BCAS2, BCAS3, BCDIN3D, BCL11A, BCL2L11, BCL2L13, BCL2L15, BCL2L2, BCL3,
BCL6, BCL7A, BCL7C, BCLAF1, BCR, BDKRB1, BDP1, BECN1, BEGAIN, BEND3, BEND6, BEND7, BEST1, BEST3, BET1, BFAR, BFSP1, BHLHE40, BICD2, BICRAL, BIK, BIN1, BIRC3, BIRC5, BIVM,
BLCAP, BLOC1S1, BLOC1S3, BLOC1S5, BLOC1S5-TXNDC5, BLOC1S6, BLTP1, BLTP2, BLTP3A, BLZF1, BMAL1, BMERB1, BMF, BMI1, BMP1, BNIP1, BOLA1, BOP1, BORCS7-ASMT, BPI, BPIFA1, BPNT1, BPNT2, BRAF, BRAP,
BRAT1, BRCA1, BRCA2, BRD10, BRD2, BRD4, BRD8, BRD9, BRF2, BRI3, BRI3BP, BRINP3, BRIP1, BROX, BRSK1, BSCL2, BSDC1, BSG, BTBD19, BTBD9, BTC, BTD, BTF3, BTG1, BTG2,
BTK, BTRC, BUB1, BUB1B, BUB3, BUD13, BUD31, BYSL, BZW1, BZW2, C10orf90, C11orf24, C11orf65, C11orf71, C11orf98, C12orf43, C12orf57, C12orf60, C12orf76, C14orf93, C15orf61, C17orf75, C18orf32, C18orf54, C19orf12,
C19orf33, C19orf38, C19orf44, C19orf48P, C19orf53, C1GALT1, C1orf105, C1orf159, C1orf167, C1orf174, C1orf210, C1orf54, C1orf74, C1QL4, C1QTNF1, C1QTNF2, C1QTNF6, C1RL, C20orf203, C20orf96, C21orf58, C22orf23, C22orf46P, C2CD2L, C2CD3,
C2CD4C, C2CD4D, C2CD5, C2orf42, C2orf68, C2orf76, C2orf92, C3orf18, C3orf38, C3orf52, C4orf33, C4orf36, C4orf46, C5AR1, C5AR2, C5orf15, C5orf22, C5orf24, C5orf47, C6orf52, C6orf62, C8G, C8orf44, C8orf58, C8orf74,
C8orf82, C9, C9orf72, C9orf85, CA5A, CAAP1, CAB39, CAB39L, CABIN1, CABLES2, CABP1, CACNA1A, CACNA1S, CACNB1, CACTIN, CACYBP, CADPS, CAGE1, CALCA, CALCOCO1, CALCOCO2, CALCRL, CALM1, CALM2, CALM3,
CALR3, CAMK1, CAMK2B, CAMK2D, CAMKK1, CAMKMT, CAMLG, CAMTA1, CAMTA2, CAND1, CANX, CAP2, CAPG, CAPN1, CAPN10, CAPN2, CAPN3, CAPRIN1, CAPRIN2, CAPS2, CAPZA1, CAPZB, CARD10, CARD14, CARD19,
CARD8, CARF, CARMIL1, CARNMT1, CARS1, CARS2, CASC3, CASKIN2, CASP6, CASP7, CASP8, CASP9, CASQ1, CASTOR1, CATIP, CATSPERG, CATSPERQ, CAV2, CBFB, CBL, CBLN2, CBLN3, CBR4, CBX6, CBX8,
CBY1, CC2D1A, CC2D1B, CC2D2A, CCAR1, CCAR2, CCDC102A, CCDC102B, CCDC107, CCDC116, CCDC12, CCDC121, CCDC124, CCDC125, CCDC126, CCDC142, CCDC149, CCDC15, CCDC159, CCDC163, CCDC174, CCDC180, CCDC182, CCDC187, CCDC191,
CCDC25, CCDC3, CCDC30, CCDC32, CCDC33, CCDC40, CCDC42, CCDC47, CCDC51, CCDC57, CCDC59, CCDC61, CCDC77, CCDC8, CCDC80, CCDC86, CCDC87, CCDC88A, CCDC88C, CCDC90B, CCDC91, CCL27, CCM2, CCNA2, CCNB1IP1,
CCNC, CCND1, CCND3, CCNE1, CCNF, CCNG2, CCNH, CCNI, CCNK, CCNL1, CCNL2, CCNT1, CCNT2, CCNYL1, CCP110, CCPG1, CCR1, CCR10, CCR3, CCS, CCSER1, CCT2, CCT3, CCT5, CCT6A,
CCT7, CD109, CD151, CD163L1, CD200R1L, CD22, CD226, CD276, CD2AP, CD300E, CD300LF, CD300LG, CD3D, CD4, CD40, CD59, CD68, CD81, CD82, CD9, CDADC1, CDAN1, CDC14A, CDC14B, CDC20,
CDC23, CDC25A, CDC26, CDC37L1, CDC42, CDC42BPA, CDC42BPG, CDC42EP3, CDC42SE1, CDC45, CDC5L, CDCA2, CDCA3, CDCA5, CDCA7, CDCA7L, CDCA8, CDCP1, CDH1, CDH24, CDH26, CDH3, CDH4, CDHR3, CDIPT,
CDK1, CDK10, CDK11B, CDK12, CDK16, CDK18, CDK2, CDK20, CDK4, CDK5RAP1, CDK5RAP2, CDK5RAP3, CDKAL1, CDKL1, CDKL3, CDKN1A, CDKN1B, CDKN2A, CDKN2C, CDKN2D, CDON, CDPF1, CDR2, CDS2, CDT1,
CDX2, CEACAM1, CEACAM19, CELA2B, CELF1, CELSR1, CELSR2, CEMIP, CENPA, CENPB, CENPBD1P, CENPE, CENPF, CENPK, CENPL, CENPO, CENPP, CENPQ, CENPT, CENPU, CENPV, CENPW, CEP112, CEP120, CEP128,
CEP131, CEP152, CEP162, CEP164, CEP170B, CEP350, CEP41, CEP43, CEP57, CEP57L1, CEP63, CEP68, CEP70, CEP72, CEP85L, CEP89, CEP95, CEPT1, CERCAM, CERK, CERS3, CES5A, CFAP119, CFAP144, CFAP20,
CFAP210, CFAP298, CFAP298-TCP10L, CFAP410, CFAP418, CFAP43, CFAP45, CFAP52, CFAP57, CFAP61, CFAP65, CFAP68, CFAP69, CFAP74, CFAP77, CFAP92, CFAP95, CFAP96, CFB, CFL1, CFLAR, CGGBP1, CGREF1, CHAF1A, CHCHD2,
CHCHD3, CHCHD5, CHCHD6, CHD1L, CHD2, CHD3, CHD4, CHD6, CHD8, CHDH, CHEK1, CHEK2, CHIT1, CHM, CHMP1A, CHMP1B, CHMP3, CHMP4B, CHMP6, CHMP7, CHP1, CHPF, CHRD, CHRM1, CHST11,
CHTOP, CHUK, CHURC1, CHURC1-FNTB, CIAO2A, CIART, CIBAR1, CIC, CIDEB, CIDEC, CILK1, CIMIP4, CIMIP5, CIMIP6, CIP2A, CIRBP, CIRSR, CITED1, CITED2, CITED4, CKAP2L, CKAP4, CKAP5, CKS1B, CKS2,
CLASP1, CLCF1, CLCN1, CLCN3, CLDN1, CLDN23, CLDN4, CLDN5, CLDN7, CLDND1, CLDND2, CLEC11A, CLEC16A, CLGN, CLHC1, CLIC4, CLIP1, CLIP2, CLK1, CLK3, CLK4, CLN3, CLN5, CLN8, CLNS1A,
CLP1, CLPB, CLPP, CLPTM1, CLPTM1L, CLSTN3, CLTB, CLTC, CLU, CLUH, CLYBL, CMC4, CMPK1, CMPK2, CMSS1, CMTM3, CNDP2, CNEP1R1, CNGA1, CNGA4, CNIH1, CNIH4, CNKSR1, CNNM2, CNOT1,
CNOT10, CNOT11, CNOT12, CNOT2, CNP, CNPPD1, CNPY2, CNPY4, CNR2, CNTD1, CNTN2, CNTNAP1, CNTROB, COA1, COA4, COA6, COASY, COBL, COG1, COG2, COG3, COG4, COG7, COG8, COIL,
COL12A1, COL13A1, COL16A1, COL17A1, COL27A1, COL4A2, COL4A5, COL4A6, COL5A3, COL9A3, COLGALT1, COLQ, COMMD1, COMMD10, COMMD2, COMMD6, COMMD9, COMT, COP1, COPB2, COPG1, COPS2, COPS3, COPS4, COPS7A,
COPS8, COPS9, COPZ1, COQ10A, COQ2, COQ4, COQ5, COQ6, COQ7, COQ8B, CORO6, COTL1, COX11, COX15, COX16, COX17, COX18, COX4I1, COX6A1, COX6B2, COX7A2, COX7A2L, COX7C, COX8A, COXFA4,
CP, CPAMD8, CPAP, CPB1, CPD, CPEB4, CPLANE1, CPNE1, CPNE2, CPNE4, CPNE7, CPQ, CPS1, CPSF1, CPSF2, CPSF3, CPT1C, CPVL, CRACR2A, CRADD, CRBN, CRCP, CREB1, CREB3, CREB3L1,
CREB3L2, CREB3L4, CREB5, CRELD1, CREM, CRHR1, CRIPAK, CRIPT, CRISPLD2, CRK, CRNKL1, CRTAC1, CRTAP, CRTC1, CRYBG1, CRYBG2, CRYL1, CRYZL1, CS, CSE1L, CSF3, CSGALNACT1, CSK, CSKMT, CSMD3,
CSNK1A1, CSNK1D, CSNK1G1, CSNK1G3, CSNK2A1, CSNK2B, CSPG4, CSPG5, CSPP1, CST9, CSTF1, CSTF2, CSTF2T, CSTPP1, CTCF, CTDNEP1, CTDP1, CTDSP1, CTDSPL2, CTF1, CTH, CTNNB1, CTNNBIP1, CTNND1, CTNS,
CTSA, CTSB, CTSD, CTSS, CTTN, CTU1, CUEDC1, CUEDC2, CUL2, CUL3, CUL4B, CUTC, CWC15, CWC22, CWC25, CWC27, CWF19L1, CWF19L2, CXCL1, CXXC1, CXXC5, CYB561D1, CYB5B, CYB5D1, CYB5D2,
CYB5R3, CYB5R4, CYB5R5, CYC1, CYCS, CYFIP1, CYFIP2, CYLD, CYP19A1, CYP1A1, CYP1B1, CYP20A1, CYP26B1, CYP27B1, CYP2R1, CYP2S1, CYP2U1, CYP39A1, CYP4F11, CYP4F8, CYP4V2, CYP51A1, CYREN, CYTH2, DAAM1,
DAB1, DAB2, DAB2IP, DACT1, DAD1, DAG1, DAND5, DAP3, DAPK1, DARS1, DARS2, DBF4B, DBI, DBNDD1, DBR1, DBT, DBX2, DCAF1, DCAF13, DCAF16, DCAF4, DCAF6, DCAF7, DCAF8L2, DCAKD,
DCBLD1, DCBLD2, DCD, DCDC2, DCK, DCLK2, DCLK3, DCLRE1A, DCLRE1B, DCLRE1C, DCN, DCP1A, DCP1B, DCPH1, DCTN1, DCTN4, DCTN5, DCTPP1, DCUN1D3, DDA1, DDB1, DDB2, DDHD1, DDI2, DDIAS,
DDIT3, DDIT4, DDN, DDR1, DDX11, DDX17, DDX18, DDX19A, DDX19B, DDX21, DDX23, DDX25, DDX31, DDX39A, DDX39B, DDX3X, DDX41, DDX42, DDX47, DDX5, DDX50, DDX54, DDX56, DDX6, DDX60L,
DECR1, DEDD, DEDD2, DEF6, DEFB121, DEFB124, DENND1B, DENND2A, DENND2B, DENND2C, DENND4A, DENND4B, DENND4C, DENND6A, DENR, DEPDC1B, DEPDC5, DEPTOR, DERL2, DET1, DEXI, DFFA, DGAT1, DGCR8, DGKA,
DGKG, DGKI, DGUOK, DHDDS, DHODH, DHPS, DHRS1, DHRS11, DHRS13, DHRS3, DHTKD1, DHX15, DHX29, DHX30, DHX33, DHX36, DHX38, DHX40, DHX58, DHX8, DHX9, DIAPH1, DIAPH2, DIAPH3, DICER1,
DIDO1, DIMT1, DIO1, DIP2A, DIP2B, DIP2C, DIPK2A, DIS3, DIS3L, DISC1, DIXDC1, DKK1, DLAT, DLD, DLG3, DLG4, DLG5, DLGAP5, DLX3, DMAP1, DMKN, DMPK, DMTF1, DNA2, DNAAF1,
DNAAF10, DNAAF11, DNAAF19, DNAAF2, DNAAF3, DNAH12, DNAH14, DNAH17, DNAH2, DNAH3, DNAH7, DNAI3, DNAI7, DNAJA2, DNAJB11, DNAJB12, DNAJB13, DNAJB2, DNAJB5, DNAJB6, DNAJB9, DNAJC10, DNAJC13, DNAJC14, DNAJC18,
DNAJC19, DNAJC2, DNAJC25, DNAJC25-GNG10, DNAJC4, DNAJC5B, DNAJC5G, DNAJC8, DNALI1, DNASE1L3, DNER, DNHD1, DNM2, DNMBP, DNMT1, DNPH1, DNTTIP1, DOC2A, DOCK1, DOCK2, DOCK4, DOCK5, DOCK6, DOCK8, DOK1,
DOK2, DOK3, DOLPP1, DPAGT1, DPCD, DPEP1, DPH1, DPM1, DPM3, DPP3, DPP4, DPP8, DPP9, DPPA2, DPY19L4, DPY30, DPYSL3, DPYSL5, DRAM2, DRC11, DRC11L, DRC3, DRC8, DRG2, DROSHA,
DSCAML1, DSE, DSN1, DST, DSTN, DSTYK, DTD1, DTL, DTNA, DTNB, DTX4, DTYMK, DUS1L, DUS2, DUS3L, DUSP1, DUSP10, DUSP11, DUSP12, DUSP13B, DUSP18, DUSP19, DUSP2, DUSP3, DUSP6,
DUT, DVL2, DVL3, DXO, DYNC1H1, DYNC2I1, DYNC2I2, DYNLL1, DYNLT1, DYNLT2B, DYNLT4, DYRK1A, DYRK2, DYRK4, DZANK1, DZIP3, E2F3, E2F4, E2F6, E2F8, EAF1, EAPP, EBNA1BP2, ECD, ECE2,
ECH1, ECHDC1, ECHDC2, ECM1, ECT2, EDAR, EDC3, EDEM3, EDN1, EDRF1, EED, EEF1A1, EEF1AKMT3, EEF1AKMT4, EEF1AKMT4-ECE2, EEF1B2, EEF1G, EEF2, EEIG1, EFCAB14, EFCAB7, EFHB, EFNA3, EFNA4, EFTUD2,
EGF, EGFL7, EGLN1, EGLN2, EGLN3, EGR1, EGR2, EGR3, EHBP1, EHBP1L1, EHD1, EHHADH, EHMT1, EHMT2, EIF1, EIF1AD, EIF2AK3, EIF2B1, EIF2B3, EIF2B4, EIF2B5, EIF2S2, EIF2S3, EIF3A, EIF3B,
EIF3D, EIF3F, EIF3G, EIF3H, EIF3I, EIF3K, EIF4A1, EIF4A2, EIF4A3, EIF4B, EIF4E3, EIF4ENIF1, EIF4G1, EIF4G2, EIF4G3, EIF5A2, EIF5B, EIF6, EIPR1, ELAC1, ELAC2, ELF1, ELF3, ELK3, ELK4,
ELL, ELL2, ELL3, ELMO1, ELMO2, ELMOD2, ELN, ELOC, ELOF1, ELOVL5, ELOVL6, ELOVL7, ELP1, ELP2, ELP3, ELP4, ELP5, EMC10, EMC3, EMC4, EMC6, EMC7, EMC8, EMC9, EME1,
EME2, EMG1, EML2, EMP1, EMSY, ENDOD1, ENDOU, ENDOV, ENGASE, ENKD1, ENO2, ENPP2, ENPP3, ENTPD6, ENTR1, ENTREP2, ENY2, EOGT, EOLA2, EPAS1, EPB41, EPB41L2, EPB41L4A, EPC2, EPHA2,
EPHB3, EPHB4, EPHB6, EPHX1, EPRS1, EPS8L1, EPS8L3, ERAL1, ERAP1, ERBB2, ERBB3, ERC1, ERCC1, ERCC5, ERCC6, ERCC6L2, ERG28, ERGIC2, ERH, ERI2, ERLIN2, ERMN, ERN2, ERO1B, ERVK3-1,
ESAM, ESD, ESF1, ESPL1, ESR2, ESYT1, ESYT2, ETF1, ETFA, ETFDH, ETFRF1, ETV4, ETV6, EVA1A, EVA1C, EVI5, EVI5L, EVL, EVPL, EWSR1, EXD1, EXD2, EXO1, EXOC3L1, EXOC5,
EXOC6B, EXOC7, EXOSC4, EXOSC5, EXOSC6, EXOSC8, EXPH5, EXTL3, EYA2, EYA3, EZH1, EZR, F11, F2RL1, F5, F8, FAAP20, FAAP24, FADD, FAF1, FAH, FAHD1, FAM107B, FAM110C, FAM114A1,
FAM114A2, FAM117A, FAM131A, FAM131B, FAM135A, FAM13B, FAM149B1, FAM156A, FAM162A, FAM167A, FAM168A, FAM168B, FAM171B, FAM174B, FAM177A1, FAM182B, FAM187A, FAM193A, FAM199X, FAM216A, FAM219B, FAM222B, FAM227A, FAM228B, FAM229B,
FAM241B, FAM32A, FAM3D, FAM47E, FAM50B, FAM53C, FAM76A, FAM76B, FAM89A, FANCA, FANCD2, FANCD2OS, FANCG, FANCI, FANCM, FANK1, FAR2, FARP1, FARP2, FARS2, FARSA, FARSB, FASTKD2, FASTKD4, FASTKD5,
FBF1, FBXL12, FBXL14, FBXL18, FBXL19, FBXL20, FBXL5, FBXL9P, FBXO15, FBXO16, FBXO17, FBXO2, FBXO21, FBXO24, FBXO27, FBXO28, FBXO31, FBXO34, FBXO36, FBXO38, FBXO41, FBXO42, FBXO44, FBXO45, FBXO46,
FBXO48, FBXO5, FBXW5, FBXW7, FBXW9, FCF1, FCHO1, FCRL1, FDPS, FDX2, FDXACB1, FDXR, FEM1A, FEM1B, FER, FER1L5, FERRY3, FES, FEZ1, FEZ2, FGD6, FGF1, FGF11, FGF18, FGF23,
FGF6, FGF8, FGFBP2, FGFR1, FGFR1OP2, FGFR2, FGGY, FGL1, FHAD1, FIBCD1, FIG4, FIRRM, FKBP10, FKBP14, FKBP15, FKBP1B, FKBP2, FKBP3, FKBP5, FKBP7, FKBP8, FKBPL, FKRP, FKSG49, FLACC1,
FLAD1, FLCN, FLII, FLNB, FLNC, FLRT3, FLT3LG, FLVCR1, FLVCR2, FMC1, FMNL3, FMO4, FMO5, FNDC3A, FNTA, FNTB, FOS, FOSB, FOSL1, FOSL2, FOXA1, FOXH1, FOXK1, FOXK2, FOXL1,
FOXM1, FOXN3, FOXO3, FOXO6, FOXP1, FOXQ1, FPGS, FRA10AC1, FRAS1, FRK, FRMD3, FRMD4B, FRMD5, FSD1, FSD2, FTO, FTSJ1, FTSJ3, FUBP3, FUS, FUZ, FXN, FXR1, FYB2, FYCO1,
FYN, FYRD1, FYTTD1, FZD2, FZD3, FZD6, G2E3, G3BP1, G3BP2, G6PC3, GAA, GABARAP, GABARAPL1, GABBR1, GABBR2, GABPA, GABPB1, GABPB2, GAD1, GADD45A, GADD45B, GADD45GIP1, GAK, GALE, GALK2,
GALM, GALNS, GALNT12, GALNT15, GALNT4, GALT, GAMT, GAN, GANC, GAPDH, GAPVD1, GAR1, GARIN1B, GARIN2, GARIN5A, GARRE1, GARS1, GAS2, GAS2L3, GAS6, GAS7, GASK1A, GATA4, GATAD1, GATAD2A,
GATAD2B, GATB, GATC, GATM, GBA1, GBP2, GBP3, GCA, GCAT, GCDH, GCLC, GCNT1, GCSH, GDA, GDAP1, GDF15, GDF9, GDI2, GDPD5, GEMIN6, GEMIN8, GEN1, GET1, GET3, GFI1,
GFI1B, GFM2, GFOD2, GFPT2, GFY, GGA1, GGA3, GGCT, GGCX, GGN, GH1, GHDC, GHITM, GID8, GIGYF2, GIN1, GINM1, GINS1, GINS3, GINS4, GIPC1, GIPR, GJA3, GJB6, GKN1,
GLA, GLB1, GLCE, GLE1, GLG1, GLI1, GLI2, GLI4, GLIPR1L1, GLIS2, GLMN, GLMP, GLO1, GLOD4, GLOD5, GLRA2, GLRX, GLTP, GLUL, GM2A, GMCL1, GMEB2, GMFG, GMPPA, GNA12,
GNA13, GNAI1, GNAI2, GNAI3, GNAS, GNAT2, GNB1L, GNB2, GNL1, GNL3, GNL3L, GNPDA2, GNPNAT1, GOLGA3, GOLGA5, GOLGB1, GOLM1, GOLM2, GOLPH3L, GOLT1A, GOLT1B, GON4L, GON7, GOPC, GORAB,
GORASP1, GORASP2, GOSR2, GOT1, GOT2, GPAA1, GPALPP1, GPAM, GPANK1, GPAT3, GPAT4, GPATCH2, GPATCH2L, GPATCH3, GPATCH4, GPBP1, GPBP1L1, GPER1, GPHA2, GPI, GPKOW, GPLD1, GPN1, GPN2, GPN3,
GPR108, GPR132, GPR137, GPR137B, GPR137C, GPR155, GPR156, GPR161, GPR17, GPRC5A, GPRC5B, GPS2, GPT2, GPX4, GRAMD1A, GRAMD1B, GRAMD1C, GRAMD2A, GRAMD4, GRB2, GRHL2, GRHL3, GRIA1, GRID1, GRIN2A,
GRIP2, GRIPAP1, GRK5, GRK6, GRN, GRPEL1, GRPEL2, GRWD1, GSAP, GSDMB, GSE1, GSK3A, GSK3B, GSPT1, GSR, GSTA2, GSTA4, GSTCD, GSTM4, GSTO2, GSTP1, GTF2A1, GTF2B, GTF2E2, GTF2F1,
GTF2H1, GTF2H2C, GTF2H3, GTF2H4, GTF3C1, GTF3C2, GTF3C3, GTPBP1, GTPBP10, GTPBP2, GTPBP3, GUF1, GUK1, GULP1, GUSB, GYG1, GYS1, H2AC11, H2AC12, H2AC14, H2AC20, H2AC21, H2AC25, H2AC4, H2AC6,
H2AC7, H2AX, H2AZ2, H2BC11, H2BC12, H2BC13, H2BC14, H2BC15, H2BC17, H2BC21, H2BC26, H2BC4, H2BC5, H3-3A, H3C1, H4C1, HAAO, HABP4, HACD1, HACD2, HACD3, HACL1, HADH, HAGH, HAO2,
HARBI1, HASPIN, HAT1, HAUS1, HAUS5, HAUS6, HAUS8, HAX1, HBE1, HBG2, HBP1, HCFC1R1, HCN3, HDAC1, HDAC4, HDAC5, HDAC7, HDGF, HDGFL2, HDLBP, HEATR1, HEATR3, HEATR5A, HECA, HECTD3,
HECW1, HELQ, HEMK1, HEPACAM, HERC5, HERPUD1, HES4, HEXA, HEXIM1, HEXIM2, HGH1, HGS, HIBADH, HIBCH, HID1, HIF1AN, HIGD2A, HIKESHI, HINT1, HINT3, HIP1R, HIRIP3, HJURP, HK2, HLA-C,
HLA-DMA, HLA-DMB, HLF, HLTF, HM13, HMBOX1, HMBS, HMCES, HMG20A, HMGA1, HMGA2, HMGB1, HMGB2, HMGCR, HMGCS1, HMGN1, HMGN2, HMGN4, HMGN5, HMGXB3, HMOX1, HMOX2, HNRNPA1, HNRNPA3, HNRNPC,
HNRNPD, HNRNPH2, HNRNPH3, HNRNPL, HNRNPLL, HNRNPR, HNRNPU, HNRNPUL1, HOMER1, HOMER2, HOXA10, HOXA6, HOXA9, HOXB3, HOXB7, HOXB8, HOXB9, HOXC13, HOXC5, HOXC9, HOXD12, HP1BP3, HPS3, HPS5, HRCT1,
HRH1, HRK, HROB, HS1BP3, HSBP1, HSBP1L1, HSCB, HSD11B1L, HSD17B12, HSD17B14, HSD17B6, HSD3B7, HSF1, HSH2D, HSP90AB1, HSP90B1, HSPA13, HSPA1A, HSPA1B, HSPA2, HSPA4, HSPA4L, HSPA5, HSPA6, HSPA8,
HSPB1, HSPB6, HSPB8, HSPBAP1, HSPBP1, HSPH1, HTATIP2, HTD2, HTR1D, HTR7, HTRA2, HYAL2, HYAL3, HYCC2, HYKK, HYOU1, IARS1, IBA57, IBTK, ICAM1, ICE1, ICMT, ID1, ID2, ID3,
IDH1, IDI1, IDO1, IDUA, IER3, IER5, IER5L, IFI27L2, IFI30, IFI35, IFI6, IFRD1, IFT122, IFT172, IFT20, IFT27, IFT38, IFT46, IFT52, IFT56, IFT74, IFT80, IFT88, IFTAP, IGBP1,
IGF1R, IGF2, IGF2BP2, IGF2BP3, IGFBP2, IGFBP3, IGFBP5, IGFBP6, IGFL3, IGFL4, IGFLR1, IGLV3-10, IGLV3-12, IGLV3-19, IGLV3-32, IGLV3-9, IGLV4-69, IGLV9-49, IKBKB, IKBKE, IKZF2, IKZF4, IKZF5, IL10RB, IL11RA,
IL12B, IL17C, IL17RD, IL17RE, IL19, IL1R1, IL1RAPL1, IL1RN, IL20, IL21R, IL23A, IL31RA, IL34, IL4R, IL5, IL5RA, IL6R, ILDR1, ILF2, ILF3, ILK, ILRUN, IMMP1L, IMMT, IMP3,
IMP4, IMPA2, IMPDH1, INAFM1, INAVA, ING1, ING3, ING4, ING5, INKA1, INKA2, INO80, INO80B, INO80B-WBP1, INO80C, INO80E, INPP4A, INPP4B, INPP5B, INPP5J, INPP5K, INSIG1, INSYN2B, INTS12, INTS14,
INTS2, INTS4, INTS5, INTS6L, INTS7, INTS8, INTS9, INTU, IP6K1, IPCEF1, IPMK, IPO11, IPO13, IPO4, IPO8, IQANK1, IQCH, IQGAP3, IRAG1, IRAK1BP1, IRF2BP1, IRF2BP2, IRF3, IRF6, IRF9,
IRGQ, ISCA1, ISCU, ISG15, ISG20, ISG20L2, ISL2, ISLR2, IST1, ISY1, ITFG2, ITGA1, ITGA10, ITGA3, ITGA5, ITGA7, ITGA9, ITGAE, ITGAL, ITGAX, ITGB1, ITGB1BP1, ITGB3BP, ITGB4, ITGB5,
ITGB8, ITGBL1, ITIH2, ITIH3, ITIH4, ITPA, ITPK1, ITPR1, ITPRIP, ITSN1, IVL, IWS1, IZUMO1R, JADE2, JAG1, JAM3, JCAD, JKAMP, JMJD1C, JMJD6, JOSD1, JOSD2, JRK, JUND, KAAG1,
KANSL1, KANSL3, KARS1, KAT5, KAT6B, KAT7, KAT8, KATNA1, KATNB1, KATNBL1, KATNIP, KAZALD1, KBTBD2, KBTBD3, KBTBD4, KBTBD6, KCNA10, KCNAB2, KCNAB3, KCND2, KCNE1, KCNE2, KCNG2, KCNIP2, KCNJ1,
KCNJ12, KCNJ9, KCNK1, KCNK5, KCNK7, KCNN4, KCNQ2, KCP, KCTD1, KCTD10, KCTD14, KCTD2, KCTD20, KCTD5, KCTD9, KDELR1, KDM2A, KDM3A, KDM4A, KDM4D, KDM5A, KDM5C, KDM8, KDR, KEAP1,
KHDC4, KHDRBS3, KHNYN, KHSRP, KIAA0040, KIAA0319L, KIAA0513, KIAA0586, KIAA0753, KIAA0825, KIAA0930, KIAA1143, KIAA1671, KIAA1755, KICS2, KIF11, KIF15, KIF18A, KIF18B, KIF1B, KIF20A, KIF20B, KIF22, KIF23, KIF27,
KIF2C, KIF9, KIFBP, KIFC3, KIZ, KLC1, KLC2, KLC3, KLC4, KLF15, KLF5, KLF8, KLHDC3, KLHDC9, KLHL11, KLHL12, KLHL18, KLHL20, KLHL23, KLHL24, KLHL25, KLHL28, KLHL3, KLHL7, KLK1,
KLK10, KLK13, KLK2, KLK6, KLK8, KLRG1, KMT2A, KMT2B, KMT2D, KMT2E, KMT5A, KMT5C, KNL1, KNOP1, KNSTRN, KNTC1, KPNA2, KPNA3, KPNA4, KPNA6, KPNB1, KPTN, KREMEN1, KREMEN2, KRR1,
KRT15, KRT16, KRT19, KRT2, KRT31, KRT39, KRT7, KRT77, KRT8, KRT80, KRTAP12-2, KRTAP2-3, KRTAP2-4, KRTAP5-4, KRTAP9-8, KRTCAP2, KSR1, KTI12, KTN1, KXD1, L3HYPDH, L3MBTL1, L3MBTL2, LACTB2, LAIR1,
LAMA3, LAMB3, LAMC1, LAMC2, LAMP1, LAMTOR1, LAMTOR2, LAMTOR4, LAMTOR5, LANCL1, LAP3, LAPTM4A, LAPTM4B, LARP4, LARP7, LARS1, LARS2, LAS1L, LATS2, LBHD1, LCE1E, LCORL, LCP2, LDAF1, LDAH,
LDB1, LDHD, LDLR, LDLRAD3, LEF1, LEKR1, LEMD2, LENG1, LENG8, LEO1, LEP, LETMD1, LGALS1, LGALS3BP, LGI3, LGI4, LHFPL2, LIAS, LIG4, LIMA1, LIMCH1, LIMD1, LIMK1, LIMS1, LIMS2,
LIN37, LIN52, LIN54, LIN7B, LINC03040, LINC03042, LINGO1, LINS1, LIPE, LITAF, LIX1, LMAN2, LMAN2L, LMBR1, LMBR1L, LMBRD1, LMNA, LMNB2, LMO1, LMO4, LNP1, LOC102723971, LOC112694756, LOC440313, LOC441493,
LOC730098, LONP2, LONRF1, LOXHD1, LOXL3, LPAR2, LPCAT4, LPIN1, LPIN3, LPXN, LRCH4, LRIF1, LRIG1, LRMDA, LRP10, LRP3, LRP4, LRP6, LRR1, LRRC1, LRRC15, LRRC23, LRRC40, LRRC41, LRRC46,
LRRC47, LRRC49, LRRC4C, LRRC59, LRRC73, LRRC8A, LRRCC1, LRRFIP1, LRRN2, LRRTM3, LRSAM1, LRTOMT, LRWD1, LSG1, LSM10, LSM11, LSM14A, LSM14B, LSM6, LSP1, LSR, LTA4H, LTAP1, LTB4R2, LTBP1,
LTBP2, LTBP3, LTBP4, LTBR, LTK, LTN1, LTO1, LUC7L2, LUC7L3, LY6D, LY6G5C, LYPD2, LYPD5, LYPD6, LYPD6B, LYRM1, LYRM4, LYRM7, LYSMD1, LYSMD3, LZIC, LZTFL1, LZTR1, M6PR, MACROD1,
MAD1L1, MAD2L1BP, MADD, MAEA, MAF1, MAFB, MAGOH, MAGOHB, MAGT1, MAIP1, MAK16, MALL, MALSU1, MALT1, MAMSTR, MAN1A1, MAN1A2, MAN2C1, MANBAL, MAP1LC3A, MAP1LC3B, MAP1LC3B2, MAP1S, MAP2K2, MAP2K3,
MAP2K5, MAP3K11, MAP3K12, MAP3K13, MAP3K6, MAP3K7, MAP3K8, MAP3K9, MAP4, MAP4K1, MAP4K3, MAP4K5, MAPK14, MAPK1IP1L, MAPK8IP3, MAPKAP1, MAPKAPK3, MAPKAPK5, MAPKBP1, MAPRE2, MAPRE3, MARCHF9, MARCKS, MARF1, MARK3,
MARS1, MARVELD2, MAST2, MAST4, MASTL, MAT1A, MAT2A, MAT2B, MATN1, MATR3, MAU2, MAVS, MAX, MBD1, MBD4, MBD6, MBIP, MBLAC1, MBP, MBTD1, MBTPS1, MBTPS2, MC5R, MCC, MCEE,
MCFD2, MCIDAS, MCM10, MCM3, MCM4, MCM5, MCM7, MCM8, MCM9, MCMBP, MCOLN1, MCRIP1, MCRS1, MCTS1, MDC1, MDH1, MDH1B, MDM2, MDM4, MEA1, MEAK7, MECOM, MECP2, MECR, MED1,
MED10, MED11, MED13, MED16, MED18, MED19, MED20, MED22, MED24, MED25, MED27, MED28, MED29, MED30, MED4, MED6, MED8, MEF2A, MEGF11, MEGF8, MEI1, MEMO1, MEPCE, METRN, METRNL,
METTL1, METTL13, METTL15, METTL16, METTL18, METTL25, METTL25B, METTL27, METTL2B, METTL3, METTL4, METTL6, MFAP1, MFAP2, MFAP3, MFAP3L, MFF, MFGE8, MFN1, MFN2, MFSD1, MGAT1, MGAT2, MGAT5, MGAT5B,
MGLL, MGME1, MGRN1, MGST1, MGST3, MIA3, MIB2, MICAL2, MICALL1, MICB, MICOS10, MICOS10-NBL1, MICOS13, MICU2, MIDEAS, MIDN, MIEF1, MIEN1, MIF4GD, MIGA1, MIGA2, MINDY2, MINPP1, MIR1915HG, MIS12,
MIS18A, MIS18BP1, MISFA, MISO1, MISP, MITD1, MIX23, MKKS, MKNK2, MKRN3, MLEC, MLF1, MLKL, MLLT10, MLX, MLXIP, MLYCD, MMACHC, MMADHC, MME, MMP15, MMP2, MMRN2, MMS19, MMS22L,
MMUT, MNT, MOB1A, MOCS3, MOGS, MON1B, MORC2, MORF4L1, MORF4L2, MORN1, MORN4, MORN5, MOSPD3, MOV10, MPC2, MPHOSPH10, MPHOSPH8, MPHOSPH9, MPI, MPLKIP, MPO, MPP2, MPP3, MPV17, MPV17L2
